cel-miR-359
Caenorhabditis elegans, TargetScan Worm 6.2

Method: predicted from conserved seed matches in 3' UTRs; 8mer sites are usually the strongest, then 7mer-m8 and 7mer-A1

Predicted targets with a conserved site (60):
cdc-25.2, otub-1, ets-4, Y42A5A.1, F35B12.10, unc-73, rskn-2, crh-2, ZK131.11, rgs-6, gly-3, R11G1.1, bcl-11, scpl-1, unc-44, acs-19, ZC84.1, tbx-2, cpna-4, asd-2, F09F7.5, tlk-1, inx-1, rap-1, dnj-20,
mel-26, nssp-63, rrc-1, D1053.3, skn-1, rab-5, usip-1, lsy-22, efn-2, magi-1, acy-1, mnr-1, npax-1, T05B4.4, somi-1, cutl-22, nfi-1, W05H9.3, pdfr-1, daf-16, Y57E12AL.1, lin-42, unc-89, hda-4, dlk-1,
max-2, vab-10, cdh-5, scpl-3, bed-3, rin-1, F13B12.4, pat-12, C33B4.4, lin-45
